Organism: Mus musculus
Source: MSigDB 2026.2.Mm, Mammalian Phenotype Ontology

Members (123):
- Bmyc (brain expressed myelocytomatosis oncogene)
- Lama2 (laminin, alpha 2)
- Igf1 (insulin-like growth factor 1)
- Bnc1 (basonuclin zinc finger protein 1)
- Serpina6 (serine (or cysteine) peptidase inhibitor, clade A, member 6)
- Cyp11b1 (cytochrome P450, family 11, subfamily b, polypeptide 1)
- Dio2 (deiodinase, iodothyronine, type II)
- Utp14b (UTP14B small subunit processome component)
- Faap100 (Fanconi anemia core complex associated protein 100)
- Grid2 (glutamate receptor, ionotropic, delta 2)
- Six5 (sine oculis-related homeobox 5)
- Nos2 (nitric oxide synthase 2, inducible)
- Drd2 (dopamine receptor D2)
- Hsd17b3 (hydroxysteroid (17-beta) dehydrogenase 3)
- Cyp11a1 (cytochrome P450, family 11, subfamily a, polypeptide 1)
- Ptdss2 (phosphatidylserine synthase 2)
- Mrc1 (mannose receptor, C type 1)
- Slc26a7 (solute carrier family 26, member 7)
- Scg5 (secretogranin V)
- Thrb (thyroid hormone receptor beta)
- Xpa (xeroderma pigmentosum, complementation group A)
- Vdr (vitamin D (1,25-dihydroxyvitamin D3) receptor)
- Gdf9 (growth differentiation factor 9)
- Nr3c1 (nuclear receptor subfamily 3, group C, member 1)
- Lmna (lamin A)
- Gpr3 (G-protein coupled receptor 3)
- Mex3c (mex3 RNA binding family member C)
- Mark2 (MAP/microtubule affinity regulating kinase 2)
- Olfm1 (olfactomedin 1)
- Prl3c1 (prolactin family 3, subfamily c, member 1)
- Tgfbr3l (transforming growth factor, beta receptor III-like)
- Ucn2 (urocortin 2)
- Sstr2 (somatostatin receptor 2)
- Inha (inhibin alpha)
- Fshb (follicle stimulating hormone beta)
- Cdkn2d (cyclin dependent kinase inhibitor 2D)
- Ncoa1 (nuclear receptor coactivator 1)
- Nupr1 (nuclear protein transcription regulator 1)
- Agtr2 (angiotensin II receptor, type 2)
- Adrm1 (adhesion regulating molecule 1 26S proteasome ubiquitin receptor)
- Chst8 (carbohydrate sulfotransferase 8)
- Tlr2 (toll-like receptor 2)
- Psen1 (presenilin 1)
- Lep (leptin)
- Fshr (follicle stimulating hormone receptor)
- Agpat1 (1-acylglycerol-3-phosphate O-acyltransferase 1)
- Foxo3 (forkhead box O3)
- Dio3 (deiodinase, iodothyronine type III)
- Tpo (thyroid peroxidase)
- Plk4 (polo like kinase 4)
- Tmco1 (transmembrane and coiled-coil domains 1)
- Tsc22d3 (TSC22 domain family, member 3)
- Gnrh1 (gonadotropin releasing hormone 1)
- Cnr1 (cannabinoid receptor 1)
- Prlr (prolactin receptor)
- Htr2c (5-hydroxytryptamine (serotonin) receptor 2C)
- Nos1 (nitric oxide synthase 1, neuronal)
- Star (steroidogenic acute regulatory protein)
- Tg (thyroglobulin)
- Pgr (progesterone receptor)
- Cpe (carboxypeptidase E)
- Kit (Kit proto-oncogene receptor tyrosine kinase)
- Nkx2-1 (NK2 homeobox 1)
- Thra (thyroid hormone receptor alpha)
- Usp26 (ubiquitin specific peptidase 26)
- Slc16a2 (solute carrier family 16 (monocarboxylic acid transporters), member 2)
- Ar (androgen receptor)
- Taf4b (TATA-box binding protein associated factor 4b)
- Gabbr1 (gamma-aminobutyric acid type B receptor subunit 1)
- Ntrk2 (neurotrophic tyrosine kinase, receptor, type 2)
- Esr1 (estrogen receptor 1 (alpha))
- Foxa1 (forkhead box A1)
- Armc5 (armadillo repeat containing 5)
- Mkrn3 (makorin, ring finger protein, 3)
- Cyp19a1 (cytochrome P450, family 19, subfamily a, polypeptide 1)
- Ggt1 (gamma-glutamyltransferase 1)
- Mir505 (microRNA 505)
- Trh (thyrotropin releasing hormone)
- Npffr1 (neuropeptide FF receptor 1)
- Pik3cb (phosphatidylinositol-4,5-bisphosphate 3-kinase catalytic subunit beta)
- Mc2r (melanocortin 2 receptor)
- Esr2 (estrogen receptor 2 (beta))
- Sst (somatostatin)
- Duox2 (dual oxidase 2)
- Pcyt1b (phosphate cytidylyltransferase 1, choline, beta isoform)
- Stat5b (signal transducer and activator of transcription 5B)
- Csnk1g2 (casein kinase 1, gamma 2)
- Zglp1 (zinc finger, GATA-like protein 1)
- Hsd17b1 (hydroxysteroid (17-beta) dehydrogenase 1)
- Npc1 (NPC intracellular cholesterol transporter 1)
- Fancf (Fanconi anemia, complementation group F)
- Lhx9 (LIM homeobox protein 9)
- Hnf1a (HNF1 homeobox A)
- Inhba (inhibin beta-A)
- Foxe1 (forkhead box E1)
- Npy2r (neuropeptide Y receptor Y2)
- Mrap (melanocortin 2 receptor accessory protein)
- Acd (adrenocortical dysplasia)
- Cpeb3 (cytoplasmic polyadenylation element binding protein 3)
- Adra1b (adrenergic receptor, alpha 1b)
- Slc30a10 (solute carrier family 30, member 10)
- Fancl (Fanconi anemia, complementation group L)
- Gnrhr (gonadotropin releasing hormone receptor)
- Anxa1 (annexin A1)
- Ptgs2 (prostaglandin-endoperoxide synthase 2)
- Cort (cortistatin)
- 4931414P19Rik (RIKEN cDNA 4931414P19 gene)
- Fgf21 (fibroblast growth factor 21)
- Leap2 (liver-expressed antimicrobial peptide 2)
- Tshr (thyroid stimulating hormone receptor)
- Pax8 (paired box 8)
- Dmd (dystrophin, muscular dystrophy)
- Lhcgr (luteinizing hormone/choriogonadotropin receptor)
- Trim37 (tripartite motif-containing 37)
- Slc5a5 (solute carrier family 5 (sodium iodide symporter), member 5)
- Runx2 (runt related transcription factor 2)
- Bcl2l2 (BCL2-like 2)
- Inhbb (inhibin beta-B)
- Hoxa5 (homeobox A5)
- Afp (alpha fetoprotein)
- Dhh (desert hedgehog)
- Ghr (growth hormone receptor)
- Zmpste24 (zinc metallopeptidase, STE24)

Gene set: MP_INCREASED_PITUITARY_HORMONE_LEVEL
greater than the expected amount of any of the pituitary hormones in the blood or tissues
Exact source: MP:0003973
